# HEY1 (hes related family bHLH transcription factor with YRPW motif 1)

Organism: Homo sapiens
Source: ChEA3 tissue library, colon
Content: genes co-expressed with the factor in samples of this tissue

Co-expressed genes (300):
FOXC2, PDGFB, ANKRD1, LRRC32, MYLK2, RPL13AP5, TBX1, MYCT1, KCNIP1, ART4, GPRC5B, FTH1P15, MRGPRX4, ERG, TM4SF18, KLHL4, PODXL, CYP2AC1P, FLT4, PIEZO2, CASP12, SEMA3G, NRG3, ANGPT2, HMGN2P15,
ROBO4, RP11-101E5.7, SHE, BEND3P2, PLSCR4, MRPL50P2, EFEMP1, SOX17, LAMP3, CDH5, SOX18, TSPAN18, HNRNPUP1, FBXL7, GATA2, AFAP1L1, PCDH12, GIPC3, OTOF, THSD1, CD34, RPS6KA2, RHOJ, PLA2G4C, PLXND1,
ECSCR, TIE1, GNG11, TIPE3, DIPK2B, FZD4, PDPN, QRFPR, SLC30A3, RP11-599J14.2, ALDH1A1, BMP6, FGD5, PECAM1, TDRD10, GRAP, EXOC6, RP11-51F16.8, TAL1, TMEM235, ZNF521, CNN3, PDE2A, SIRPA, KDR,
COL4A2, BMX, BCL6B, LDB2, CYB5R3, ARMCX2, TCF7L1, A4GALT, SOX7, GLRB, ABCA4, GALNT18, PEAR1, CSGALNACT1, ESM1, IL6ST, ELAPOR2, NTN4, TGFBR2, ZDHHC14, RELN, MYH10, TEK, TCF4, ATOH8,
EDN1, VWFP1, CALCRL, EXOC3L1, SELENON, CRIM1, RFPL4AL1, NID1, TNFAIP1, EPAS1, LRRC70, SPHK1, COL4A1, NPBWR1, NRN1, KIF17, LEPR, RASGRF2, HYAL2, ABCB10P4, MMRN1, RP11-1012A1.7, GJA1, ENG, CDH13,
RP11-748H22.1, P4HA3, HCRTR1, GS1-184P14.2, MID2, GRAPL, SRGAP2D, PXDC1, CDK2AP2P2, ADGRF5, PRCP, HECW2, AC073621.2, CNTNAP1, RP11-693N9.2, ADGRL4, DOCK6, SEC14L1, RASIP1, S1PR1, NDRG4, ABBA01000934.1, MRC1, ITGB3, LAMA4,
ADGRF5P2, ENTREP1, SYNPO, AC112198.1, RGS3, ARHGAP31, ALPK3, SMAD6, GJA4, VIM, PSG8, NRP2, RIPOR1, SMCO3, AC255361.1, ARHGEF15, SNRPEP4, MOV10L1, DOCK9, KCTD12, PXDN, PCDHGB7, SDC3, TRPV4, PTGER4P2,
APLP2, TEAD2, SHROOM4, HHIP, RIMKLB, OPN1LW, FAR2P2, EGFL7, CCDC188, MRGPRX3, ABLIM3, NTAN1, CTC-273B12.7, GIMAP8, N4BP3, SHC1, CTD-2054N24.1, RP11-3J10.7, LAYN, ECE1, LRRC8A, DIPK1B, HSPG2, THBS1, ZNF541,
LAMB2, SEPTIN5, EHD2, ST6GALNAC3, PALM2AKAP2, CDK2AP1, CAVIN2, LRRC8C, SNCA, TXNDC5, CH17-296N19.1, HOXD9, FLI1, AC004837.3, PPP1R16B, PCDHGA11, PIP5K1C, RP11-435F17.3, ISY1-RAB43, ADCY4, GNAI2, TMEM255B, PLEKHA3P1, TMOD2, CCN1,
ARAP3, SMYD2, CIMAP1D, BACE2, RP11-142C4.5, GBGT1, SNAI1, MEF2C, SASH1, EPHB4, LDOC1, WWTR1, KANK3, DCHS1, MPDZ, AC073464.4, UBE2SP1, HMGN2P3, SULT1C4, COX6A1P2, L3MBTL3, NUAK1, PCDHGA12, CH507-9B2.4, CARD6,
RAI14, TIMP3, ELK3, INKA1, GRB10, UAP1L1, C8orf58, FABP5P7, ANKRD33, PLBD2, PAPLN, TUBB6, PPM1F, RP11-740N7.4, ZC3H7B, ARHGEF28, DNAJC5G, WARS1, CYP26C1, HOMER3, SLC2A12, SH3TC1, PREX2, BICD1, NINL,
SLC2A7, CTD-2135J3.4, TMEM109, ERF, OR1L8, VWF, ITGA5, CNTNAP3P2, SH3GL1, NFATC1, PKHD1L1, CCM2L, PCDHGA4, GARRE1, RP11-322E11.6, BCAT1, PROX1, ITPRIP, CDK17, ARHGAP23, RP11-478C6.5, PLS3, TIMP2, HOXD4, FMNL3
